PFOCR Pathway Figure Associations 2023
Organism: Homo sapiens
Source: Harmonizome

PMC3154734__F2: ATF4, ATF6, XBP1
  Protein Folding and Quality Control in the Endoplasmic Reticulum: Recent Lessons from Yeast and Mammalian Cell Systems (Pathway Figure Optical Character Recognition, )
PMC2693450__F3: AGPAT2, CDA, LPA, TG
  Lipodystrophies: Disorders of adipose tissue biology (Pathway Figure Optical Character Recognition, )
PMC1446957__F5: EGF, EGFR, GRB2, SHE
  In vitro keratinocyte mitosis (Pathway Figure Optical Character Recognition, )
PMC2682636__F4: CCR5, CD36, CD4, IDE
  The comorbidity of HIV-associated neurocognitive disorders and Alzheimer's disease: a foreseeable medical challenge in post-HAART era (Pathway Figure Optical Character Recognition, )
PMC2042021__F6: DDC, MYD88, STAM, TRAF2, TUB
  Contrasting Infection Strategies in Generalist and Specialist Wasp Parasitoids of Drosophila melanogaster (Pathway Figure Optical Character Recognition, )
PMC3191051__F9: MYOCD, SMAD2, SMAD3, SMAD4, SRF, TGFB1
  Model for TGFB1-mediated signaling to the miR143/145 regulatory region (Pathway Figure Optical Character Recognition, )
PMC2947752__F7: GATA4, GATA6, PDGFRA
  The role of PDGF signaling in the PrE lineage of the mouse blastocyst (Pathway Figure Optical Character Recognition, )
PMC2782733__F2: EGF, EGFR, GRB2, MTOR, PTEN, SOS1
  EGFR signaling through the PI3K/Akt pathway (Pathway Figure Optical Character Recognition, )
PMC2907713__F5: MAPK14, RAF1, TFAM
  Identification of transcriptional networks responding to pyrroloquinoline quinone dietary supplementation and their influence on thioredoxin expression, and the JAK/STAT and MAPK pathways (Pathway Figure Optical Character Recognition, )
PMC2002614__F9: ABI1, ABI2, ABI3, RAB18
  N-Acylethanolamine Metabolism Interacts with Abscisic Acid Signaling in Arabidopsis thaliana Seedlings (Pathway Figure Optical Character Recognition, )
PMC3045531__F9: ALX1, ETS1, MB
  Snail repressor is required for PMC ingression in the sea urchin embryo (Pathway Figure Optical Character Recognition, )
PMC3136877__F1: MDM2, PTEN, RHEB, TSC1, TSC2
  mTOR signaling cascade in the pathogenesis and prevention of skin cancer (Pathway Figure Optical Character Recognition, )
PMC2637552__F1: SMAD2, SMAD3, SMAD4
  TGFB/SMAD signaling pathway (Pathway Figure Optical Character Recognition, )
PMC3208056__F4: APC, BCL2, MYC
  Combination of atorvastatin with sulindac or naproxen profoundly inhibits colonic adenocarcinomas by suppressing the p65/Beta-catenin/cyclin D1 signaling pathway in rats (Pathway Figure Optical Character Recognition, )
PMC1448211__F7: APP, ATR, COPE
  Real time pathway analysis of cell-cycle related genes mediated via TS overexpression in HCT-C18 (TS+) cells using actual gene expression data (Pathway Figure Optical Character Recognition, )
PMC2889681__F1: BAD, BAG1, BDNF, GAP43, GSK3B, MARCKS
  Neurotrophic and neuroprotective pathways targeted by lithium (Pathway Figure Optical Character Recognition, )
PMC1369209__F3: ECT2, EGF, EGFR, GRB2, SOS1
  Models for ECT-2 activation and its role in activating the EGFR/RAS/MAPK pathway (Pathway Figure Optical Character Recognition, )
PMC2659592__F7: IL13RA1, IL13RA2, LPA, LUM, PC, STAT6
  Lysophosphatidic Acid Induces Interleukin-13 (IL-13) Receptor A2 Expression and Inhibits IL-13 Signaling in Primary Human Bronchial Epithelial Cells (Pathway Figure Optical Character Recognition, )
PMC3140692__F3: PML, RHEB, TSC2
  Hypoxia regulates other critical pathways that impact tumor progression in a HIF-independent fashion (Pathway Figure Optical Character Recognition, )
PMC2715000__F8: BAX, BCL2, MAPK14, NOS2
  Summary of caspase 2-mediated signaling cascades in heat-induced germ cell apoptosis (Pathway Figure Optical Character Recognition, )
PMC2896874__F11: CLOCK, JUNB, PER1
  Schematic overview of MAPK-regulated processes that are thought to couple light to the SCN clock during the early night (Pathway Figure Optical Character Recognition, )
PMC2728746__F7: ENG, MAPKAPK2, MMP2, SMAD1, SMAD3
  Proposed model for the mitogen-activated protein kinase kinase 4 (MEK4) regulation of human prostate cell motility and for its inhibition by genistein (Pathway Figure Optical Character Recognition, )
PMC2906289__F3: FAS, LPA, PC
  Schematic view of glycerolipid biosynthesis pathways integrated with microarray data (Pathway Figure Optical Character Recognition, )
PMC2705117__F3: ANGPTL4, APC, RXRA
  Role of peroxisome-proliferator-activated receptor B/D (PPARB/D) in gastrointestinal tract function and disease (Pathway Figure Optical Character Recognition, )
PMC3108692__F1: MLST8, MTOR, PTEN, RHEB, TSC1, TSC2
  Mammalian target of rapamycin (mTOR) network (Pathway Figure Optical Character Recognition, )
PMC3159175__F1: MITF, PAX3, SOX10, TYRO3
  Multiple TYRO3-activated pathways signaling pathways converge with transcription or activation of MITF (reproduced from Mitra et al ()), an oncogenic transcription factor often dysregulated in malignant melanoma (Pathway Figure Optical Character Recognition, )
PMC2871498__F9: ABCC1, RAB3A, SKI, SPNS2
  Working model for S1P/SK/S1PR interplay during acrosomal exocytosis (Pathway Figure Optical Character Recognition, )
PMC2790404__F2: IFNE, IRF3, IRF7, TLR3, TLR9
  Viral infection elicits a variety of antiviral cellular responses (Pathway Figure Optical Character Recognition, )
PMC213796__F7: EED, EZH2, SUZ12
  EZH2 is downstream of the pRB-E2F pathway, essential for proliferation and amplified in cancer (Pathway Figure Optical Character Recognition, )
PMC1965265__F6: BMP4, BMP7, FGF10, NKX3-1, SHH
  A schematic representation of differential testosterone action on morphoregulatory gene expression in the rat VP and LP lobes (Pathway Figure Optical Character Recognition, )
